# Ceroid lipofuscinosis neuronal 6

Organism: Homo sapiens
Source: Enrichr library Rare Diseases AutoRIF Gene Lists
Set type: genes associated with a disease
Resource: https://amp.pharm.mssm.edu/geneshot/

Genes (127):
ABO, ABR, ACP2, ADA, AGA, APOB, ARC, ARSB, ARSG, ATF6, ATP13A2, BAD, CA2, CASP3, CASP6, CASP8, CASP9, CAST, CBS, CD14, CD36, CD68, CEL, CERS1, CERS2,
CERS6, CHRNA7, CLC, CLCN3, CLCN6, CLCN7, CLN3, CLN5, CLN6, CLN8, CSTB, CTSD, CTSF, DDIT3, DEGS2, DNAJC5, DNMT1, EOMES, EPM2A, ERG, F12, F2, FA2H, FGG, GAL,
GALE, GALNS, GFAP, GPI, GRN, GUSB, GZMB, H2AZ1, H3-3A, HES1, HEXB, HEY1, HOOK1, HP, HPR, IDUA, IGF2R, KCTD7, LAMP1, LRP1, M6PR, MARCO, MECP2, MFSD8, MITF,
MYC, NAGLU, NOTCH1, NOTCH2, NR2E3, NUCLEOLIN, OSTM1, PDE6B, PGC, PKD1, PKD2, PLTP, POLE, PPT1, PPT2, PRCC, PRDM8, PRICKLE1, PRKN, PRPH, PSAP, PTPN6, RD3, RPE, RPS6KA1,
SCARB2, SCT, SGSH, SIRT1, SMPD1, SNCA, SNX4, SPG11, SPG7, SPN, SRI, SV2A, TLR4, TMEM106B, TNF, TP53, TPP1, TRAF2, TRPM1, TSC2, TUB, UBC, UGT8, VIM, VIT,
VPS35, ZFYVE26
